# purine-nucleoside phosphorylase activity

Organism: Sus scrofa
Source: Gene Ontology annotations
Aspect: molecular function
Evidence codes: IEA electronic annotation

Catalysis of the reaction: purine nucleoside + phosphate = purine + alpha-D-ribose 1-phosphate.

Genes annotated directly (2):
- LACC1 (laccase domain containing 1): enables, IEA
- PNP (purine nucleoside phosphorylase): enables, IEA

Further genes annotated to more specific terms (1):
MTAP

Identifier: GO:0004731
Parent terms: is a pentosyltransferase activity
Child terms with annotated genes: S-methyl-5-thioadenosine phosphorylase activity (2); guanosine phosphorylase activity (1)
